# Intestinal Diseases, Parasitic

Organism: Homo sapiens
Source: DisGeNET, all sources
Class: Disease or Syndrome

Score below 0.1, mostly text-mined (19):
- ACHE (acetylcholinesterase (Yt blood group))
- ACTB (actin beta)
- BCHE (butyrylcholinesterase)
- CD40LG (CD40 ligand)
- CHIT1 (chitinase 1)
- IL5 (interleukin 5)
- IL10 (interleukin 10)
- LEP (leptin)
- MSMB (microseminoprotein beta)
- MST1 (macrophage stimulating 1)
- SLC25A3 (solute carrier family 25 member 3)
- REG1A (regenerating family member 1 alpha)
- S100A12 (S100 calcium binding protein A12)
- ADIPOQ (adiponectin, C1Q and collagen domain containing)
- PTPRU (protein tyrosine phosphatase receptor type U)
- NBEAL1 (neurobeachin like 1)
- TMPRSS13 (transmembrane serine protease 13)
- ATAD1 (ATPase family AAA domain containing 1)
- LMLN (leishmanolysin like peptidase)

UMLS: C0021832
